retina blood vessel maintenance
Rattus norvegicus, Gene Ontology annotations

A retina homeostatic process preventing the degeneration of a retina blood vessel.

Identifier: GO:0097601
Synonyms: maintenance of retina blood vessel; maintenance of retinal blood vessel
Parent terms: is a retina homeostasis
Aspect: biological process
Evidence codes: ISO sequence orthology

Genes annotated directly (2):
- Ndp (norrin cystine knot growth factor NDP): acts upstream of or within, ISO
- Vstm4 (V-set and transmembrane domain containing 4): acts upstream of or within, ISO
